Organism: Homo sapiens
Source: MSigDB 2026.2.Hs, Human Phenotype Ontology

Members (30):
STOX1, MT-CYB, CORIN, ABCA3, TTR, FOCAD, CFH, FLNC, RRAGD, PRKAG2, MYPN, DNM1L, TNNI3, FLT1, LRPPRC, MOGS, CD46, SFTPC, EIF2AK4, TNNT2, NAA10, CFI, SFTPB, EPHB4, ARID2,
KIF20A, HELLPAR, PLXND1, MYBPC3, FSHR

Gene set: HP_PULMONARY_EDEMA
Pulmonary edema. Fluid accumulation in the lungs. [https://orcid.org/0009-0006-4530-3154]
Exact source: HP:0100598
